Organism: Homo sapiens
Source: Probes & Drugs

Targets (15):
- ALDH1A1 (aldehyde dehydrogenase 1 family member A1): biochemical pActivity 4.65
- GAA (alpha glucosidase): biochemical pActivity 4.7
- HSD17B10 (hydroxysteroid 17-beta dehydrogenase 10): biochemical pActivity 4.45
- CASP1 (caspase 1): biochemical pActivity 4.8
- CYP3A4 (cytochrome P450 family 3 subfamily A member 4): biochemical pActivity 4.8
- LEF: biochemical pActivity 4.8
- GLA (galactosidase alpha): biochemical pActivity 4.85
- IMPA1 (inositol monophosphatase 1): biochemical pActivity 5.15
- CYP2C9 (cytochrome P450 family 2 subfamily C member 9): biochemical pActivity 5.8
- TSHR (thyroid stimulating hormone receptor): biochemical pActivity 4.4
- CYP1A2 (cytochrome P450 family 1 subfamily A member 2): biochemical pActivity 4.9
- CYP2C19 (cytochrome P450 family 2 subfamily C member 19): biochemical pActivity 4.9
- KDM4E (lysine demethylase 4E): biochemical pActivity 5.1
- HPGD (15-hydroxyprostaglandin dehydrogenase): biochemical pActivity 4.8
- CASP7 (caspase 7): biochemical pActivity 4.8

Compound: PD226587
